Organism: Homo sapiens
Source: DSigDB
Evidence: approved drug, ChEMBL activity

Targets (3):
- GMNN (geminin DNA replication inhibitor): Potency 2546.4 nM
- KDM4E (lysine demethylase 4E): Potency 22387.2 nM; Potency 2511.9 nM; Potency 6309.6 nM
- NFE2L2 (NFE2 like bZIP transcription factor 2): Potency 10322.5 nM

Compound: Deferoxamine mesylate
